response to methylglyoxal
Candidozyma auris, Gene Ontology annotations

Any process that results in a change in state or activity of a cell or an organism (in terms of movement, secretion, enzyme production, gene expression, etc.) as a result of a methylglyoxal stimulus. Methylglyoxal is a 2-oxoaldehyde derived from propanal.

Identifier: GO:0051595
Synonyms: response to pyruvaldehyde
Parent terms: is a response to ketone
Aspect: biological process
Evidence codes: IMP mutant phenotype

Genes annotated directly (1):
- MRR1: acts upstream of or within, IMP PMID:35473297
